Disease: developmental and epileptic encephalopathy
Species: Xenopus laevis
Database: Alliance of Genome Resources disease annotations
Description: An electroclinical syndrome characterized by epileptiform activity and at least one other pathology that together contribute to cognitive and behavioral impairments including developmental delay or regression with onset anywhere from birth to adulthood.
Identifier: DOID:0112202
Parent terms: is a electroclinical syndrome
Child terms with annotated genes: developmental and epileptic encephalopathy 111 (2); developmental and epileptic encephalopathy 112 (2); developmental and epileptic encephalopathy 113 (2); developmental and epileptic encephalopathy 114 (1); developmental and epileptic encephalopathy 115 (2); developmental and epileptic encephalopathy 120 (2); developmental and epileptic encephalopathy 121 (2); developmental and epileptic encephalopathy 122 (2); developmental and epileptic encephalopathy 9 (2); developmental and epileptic encephalopathy 64 (2); developmental and epileptic encephalopathy 31B (2); developmental and epileptic encephalopathy 96 (2); developmental and epileptic encephalopathy 109 (1); developmental and epileptic encephalopathy 6B (2); developmental and epileptic encephalopathy 85 (2); developmental and epileptic encephalopathy 90 (2); developmental and epileptic encephalopathy 95 (1); developmental and epileptic encephalopathy 97 (2); developmental and epileptic encephalopathy 98 (2); developmental and epileptic encephalopathy 99 (2); developmental and epileptic encephalopathy 100 (2); developmental and epileptic encephalopathy 101 (2); developmental and epileptic encephalopathy 102 (2); developmental and epileptic encephalopathy 103 (2); developmental and epileptic encephalopathy 104 (2); developmental and epileptic encephalopathy 105 (2); developmental and epileptic encephalopathy 106 (1); developmental and epileptic encephalopathy 107 (2); developmental and epileptic encephalopathy 108 (2); developmental and epileptic encephalopathy 110 (2); developmental and epileptic encephalopathy 116 (2); multiple congenital anomalies-hypotonia-seizures syndrome 2 (1); developmental and epileptic encephalopathy 8 (2); developmental and epileptic encephalopathy 56 (2); developmental and epileptic encephalopathy 55 (1); developmental and epileptic encephalopathy 57 (2); developmental and epileptic encephalopathy 58 (2); developmental and epileptic encephalopathy 59 (1); developmental and epileptic encephalopathy 39 (1); developmental and epileptic encephalopathy 15 (1); developmental and epileptic encephalopathy 23 (2); developmental and epileptic encephalopathy 32 (2); developmental and epileptic encephalopathy 38 (2); developmental and epileptic encephalopathy 54 (2); developmental and epileptic encephalopathy 50 (2); developmental and epileptic encephalopathy 62 (2); developmental and epileptic encephalopathy 11 (1); Dravet syndrome (2); developmental and epileptic encephalopathy 44 (1); developmental and epileptic encephalopathy 47 (2); developmental and epileptic encephalopathy 63 (2); developmental and epileptic encephalopathy 40 (1); developmental and epileptic encephalopathy 45 (2); developmental and epileptic encephalopathy 24 (2); developmental and epileptic encephalopathy 65 (1); developmental and epileptic encephalopathy 19 (2); developmental and epileptic encephalopathy 51 (2); developmental and epileptic encephalopathy 61 (2); developmental and epileptic encephalopathy 37 (1); developmental and epileptic encephalopathy 4 (2)
Evidence codes: IEA electronic annotation

Associated genes (2):
- stxbp1.S (syntaxin binding protein 1 S homeolog): implicated via orthology, IEA based on STXBP1 (Hsa)
- stxbp1.L (syntaxin binding protein 1 L homeolog): implicated via orthology, IEA based on STXBP1 (Hsa)

Further genes annotated to more specific terms (204):
aars1.L, adam22.L, adam22.S, ap3b2.L, ap3b2.S, arhgef9.L, arhgef9.S, arv1.L, arv1.S, arx.L, arx.S, atp1a2.L, atp1a2.S, atp1a3.L, atp1a3.S, atp6v0a1.L, atp6v0a1.S, atp6v1a.L, atp6v1a.S, baiap2.L, baiap2.S, cacna1a.L, cacna1a.S, cacna1e.L, cacna1e.S,
cacna2d1.L, cacna2d1.S, cad.L, cad.S, cdk19.L, cdk19.S, cdkl5.L, cdkl5.S, celf2.L, celf2.S, chd2.L, cplx1.L, cplx1.S, cux2.L, cux2.S, cyfip2.S, dalrd3.L, dennd5a.L, dennd5a.S, depdc5.L, depdc5.S, dmxl2.L, dmxl2.S, dnm1.L, dnm1.S,
dock7.L, dock7.S, eef1a2.L, eef1a2.S, fbxo28.L, fbxo28.S, fgf12.L, fgf12.S, fgf13.L, fgf13.S, frrs1l.L, fzr1.L, gabbr2.S, gabra1.L, gabra1.S, gabra2.L, gabra2.S, gabra5.L, gabra5.S, gabrb1.L, gabrb1.S, gabrb2.L, gabrb2.S, gabrb3.L, gabrb3.S,
gabrg2.L, gabrg2.S, gad1.2.L, gad1.2.S, gad1.L, gad1.S, gls.L, gls.S, glul.L, glul.S, gnao1.L, gnao1.S, got2.L, got2.S, grin1.L, grin1.S, grin2b.L, grin2d.L, grin2d.S, guf1.L, hcn1.L, hcn1.S, hid1.L, hid1.S, hnrnpu.L,
hnrnpu.S, itpa.L, itpa.S, kcna2.L, kcna2.S, kcnb1.L, kcnb1.S, kcnc2.L, kcnc2.S, kcnh5.L, kcnh5.S, kcnt1.L, kcnt1.S, kcnt2.L, kcnt2.S, lgi1.L, lgi1.S, mast3.L, mast3.S, mdga2.L, mdga2.S, mdh1.L, mdh1.S, mdh2.L, mdh2.S,
napb.L, napb.S, necap1.L, necap1.S, neurod2.L, neurod2.S, nsf.L, nsf.S, ntrk2.L, ntrk2.S, pacs2.L, pacs2.S, pars2.L, pcdh19.L, pcdh19.S, phactr1.L, phactr1.S, piga.L, pigb.L, pigb.S, pigp.L, pigq.L, pigq.S, pigs.L, plcb1.L,
plcb1.S, pnkp.S, ppp3ca.L, ppp3ca.S, rhobtb2.L, rhobtb2.S, rnf13.L, rnf13.S, scn1a.L, scn1a.S, scn1b.L, scn1b.S, scn2a.L, scn3a.L, scn3a.S, slc12a5.L, slc12a5.S, slc13a5.L, slc13a5.S, slc1a2.L, slc1a2.S, slc25a12.L, slc25a22.L, slc25a22.S, slc32a1.S,
slc38a3.L, slc38a3.S, smc1a.L, smc1a.S, snap25.L, snap25.S, snf8.L, snf8.S, sptan1.L, sptan1.S, st3gal3.S, sv2a.L, sv2a.S, synj1.L, synj1.S, tbc1d24.2.L, tbc1d24.2.S, tbc1d24.L, trak1.L, trak1.S, uba5.S, ufsp2.L, ugdh.L, ugdh.S, ugdhl.L,
ugp2.L, ugp2.S, ywhag.L, ywhag.S
